FAM114A2 (Homo sapiens): relations recorded in curated interaction databases

FAM114A2 interacts with ACTB (BioGRID) [PMID 34079125]; AKAP1 (BioGRID) [PMID 34079125]; APP (BioGRID) [PMID 21832049]; ATG2A (IntAct) [PMID 31412244]; ATP2A1 (BioGRID) [PMID 34079125]; B3GAT1 (BioGRID) [PMID 34079125]; BAIAP2 (HPRD) [PMID 15866167]; BTNL9 (BioGRID) [PMID 33961781]; CAMKV (BioGRID) [PMID 33961781]; CD274 (BioGRID) [PMID 26186194, 32941674]; CFTR (IntAct) [PMID 36012204]; CLEC2B (BioGRID) [PMID 33961781]; COPS5 (IntAct/BioGRID) [PMID 21145461]; CPNE5 (IntAct/BioGRID) [PMID 28514442, 33961781]; DCAF15 (BioGRID) [PMID 31452512]; DERL1 (BioGRID) [PMID 34079125]; DHX40 (BioGRID) [PMID 35831314]; EBAG9 (BioGRID) [PMID 34079125]; EFNB1 (BioGRID) [PMID 33961781]; ELAVL1 (BioGRID) [PMID 19322201]; ELOVL5 (BioGRID) [PMID 34079125]; EMD (BioGRID) [PMID 34079125]; EPHA1 (IntAct/BioGRID) [PMID 28514442, 33961781]; ERGIC2 (BioGRID) [PMID 34079125]; EWSR1 (BioGRID) [PMID 24999758].
FAM114A2 interacts with F11R (HPRD) [PMID 10877843]; GAD2 (IntAct/BioGRID) [PMID 32296183]; GJD3 (BioGRID) [PMID 34079125]; GPR17 (BioGRID) [PMID 33961781]; GPSM3 (BioGRID) [PMID 33961781]; GYPA (BioGRID) [PMID 33961781]; H2AP (BioGRID) [PMID 33961781]; HRAS (IntAct) [PMID 30194290]; HSD17B11 (BioGRID) [PMID 34079125]; HSD3B7 (BioGRID) [PMID 34079125]; HSPA1A (BioGRID) [PMID 32687490]; HSPA1B (BioGRID) [PMID 32687490]; HSPA7 (BioGRID) [PMID 32687490]; IFT20 (BioGRID) [PMID 33961781]; KIR2DL1 (BioGRID) [PMID 33961781]; KIR2DL2 (BioGRID) [PMID 33961781]; KIR3DL1 (IntAct/BioGRID) [PMID 26186194, 28514442, 33961781]; KIR3DL2 (IntAct/BioGRID) [PMID 28514442, 33961781]; KRAS (IntAct) [PMID 30194290]; LRRC4 (IntAct/BioGRID) [PMID 28514442, 33961781]; MARCKS (BioGRID) [PMID 34079125]; MIEF2 (IntAct/BioGRID) [PMID 32296183]; MORF4L1 (BioGRID) [PMID 35831314]; NAA15 (BioGRID) [PMID 35831314]; NAA40 (BioGRID) [PMID 33916271].
FAM114A2 interacts with NDUFV2 (IntAct/BioGRID) [PMID 32296183]; NRAS (IntAct/BioGRID) [PMID 30194290]; OCIAD1 (BioGRID) [PMID 33961781]; OTULINL (BioGRID) [PMID 31056421]; PACC1 (IntAct/BioGRID) [PMID 28514442, 33961781]; PDAP1 (BioGRID) [PMID 35831314]; PIK3IP1 (BioGRID) [PMID 33961781]; PILRA (IntAct/BioGRID) [PMID 32296183]; PSIP1 (BioGRID) [PMID 35831314]; PTPN9 (IntAct/BioGRID) [PMID 32296183]; RAB2A (IntAct/BioGRID) [PMID 32296183, 34079125]; RAB2B (IntAct/BioGRID) [PMID 32296183]; RAB5A (BioGRID) [PMID 34079125]; RAB5C (BioGRID) [PMID 34079125]; RPN2 (BioGRID) [PMID 34079125]; RUFY1 (BioGRID) [PMID 35831314]; SCN2B (IntAct/BioGRID) [PMID 26186194, 28514442, 33961781]; SEC23B (BioGRID) [PMID 35831314]; SEC61B (BioGRID) [PMID 34079125]; SEC62 (BioGRID) [PMID 34079125]; SEMA4C (BioGRID) [PMID 33961781]; SH3GLB1 (IntAct/BioGRID) [PMID 32296183]; SIGLECL1 (IntAct/BioGRID) [PMID 28514442, 33961781]; SIRPA (BioGRID) [PMID 33961781]; SNX2 (BioGRID) [PMID 35831314].
FAM114A2 interacts with STAU1 (BioGRID) [PMID 35831314]; STK31 (IntAct/BioGRID) [PMID 24981860]; TACSTD2 (BioGRID) [PMID 33961781]; TBRG4 (IntAct/BioGRID) [PMID 32296183]; TIPARP (BioGRID) [PMID 35439318]; TJP1 (HPRD) [PMID 12023291]; TJP2 (HPRD) [PMID 12023291]; TMEM51 (IntAct/BioGRID) [PMID 26186194, 28514442, 33961781]; TMT1A (BioGRID) [PMID 34079125]; TRIM67 (BioGRID) [PMID 36215168]; TTPA (IntAct/BioGRID) [PMID 32296183]; UBA6 (BioGRID) [PMID 35831314]; UBE4B (BioGRID) [PMID 35831314]; XYLT1 (BioGRID) [PMID 33961781]; YWHAG (HPRD) [PMID 15324660].